Structure: adult mushroom body beta-lobe
Species: Drosophila melanogaster
Database: Alliance of Genome Resources curated wild-type expression
Description: Subregion of the adult mushroom body medial lobe (Ito et al., 2014). It is composed of the medial branches of alpha/beta Kenyon cells (Ito et al., 2014).
Identifier: FBbt:00110658
Synonyms: adult beta-lobe; beta L; beta-lobe of adult mushroom body
Parent terms: is a synaptic neuropil subdomain; is a mushroom body neuropil subdivision; part of medial lobe of adult mushroom body
Child terms with annotated genes: mushroom body beta lobe slice (2); mushroom body beta lobe layer (6)

Genes expressed here (41):
- Pka-C1 (Protein kinase, cAMP-dependent, catalytic subunit 1): (adult stage, immunohistochemistry) PMID:8352940; (adult stage, immunohistochemistry) PMID:10454371
- Delta (delta): (adult stage, in situ reporter) PMID:18395827
- lncRNA:let7C (let-7 Complex): (adult stage, in situ reporter) PMID:23160410
- prt (portabella): (adult stage, immunohistochemistry) PMID:22017990
- Dop1R2 (Dopamine 1-like receptor 2): (adult stage, immunohistochemistry) PMID:8663989; (adult stage, immunohistochemistry) PMID:10454371
- ey (eyeless): (adult stage, in situ reporter) PMID:10457015; (adult stage, in situ reporter) PMID:20702697; 3 more
- Ent2 (Equilibrative nucleoside transporter 2): (adult stage, in situ reporter) PMID:20371825
- nemy (no extended memory): (adult stage, in situ reporter) PMID:19064935
- Rdl (Resistant to dieldrin): (adult stage, immunohistochemistry) PMID:18093529
- Gga (Golgi-localized, gamma-adaptin ear containing, ARF binding protein): (adult stage, immunohistochemistry) PMID:21923734
- Optix (optix): (adult stage, in situ reporter) PMID:18395827
- for (foraging): (adult stage, immunohistochemistry) PMID:17640898
- amn (amnesiac): (adult stage, in situ reporter) PMID:21530258; (adult stage, in situ reporter) PMID:18395827
- VGlut (Vesicular glutamate transporter): (larval stage, in situ reporter) PMID:18803813
- scb (scab): (adult stage, in situ reporter) PMID:20702697; (adult stage, immunohistochemistry) PMID:9461212
- Eaat2 (Excitatory amino acid transporter 2): (adult stage, in situ reporter) PMID:21484805
- hec (hector): (adult stage, in situ reporter) PMID:22140564
- DCP2 (Decapping protein 2): (adult stage, in situ reporter) PMID:23300696
- fru (fruitless): (adult stage, in situ reporter) PMID:22140564
- 14-3-3zeta (14-3-3zeta): (adult stage, immunohistochemistry) PMID:10454371
- Nrg (Neuroglian): (adult stage, immunohistochemistry) PMID:21389050
- gish (gilgamesh): (adult stage, immunohistochemistry) PMID:20826312
- scrib (scribble): (adult stage, in situ reporter) PMID:27263975; (adult stage, immunohistochemistry) PMID:27263975
- drl (derailed): (pharate adult stage P8, immunohistochemistry) PMID:25981040; (adult stage, in situ reporter) PMID:9858681
- Slob (Slowpoke binding protein): (adult stage, in situ reporter) PMID:24133277
- Mef2 (Myocyte enhancer factor 2): (adult stage, in situ reporter) PMID:20826312; (adult stage, in situ reporter) PMID:19646879; 4 more
- Oamb (Octopamine receptor in mushroom bodies): (adult stage, immunohistochemistry) PMID:10454371
- Pka-R2 (Protein kinase, cAMP-dependent, regulatory subunit type 2): (adult stage, immunohistochemistry) PMID:10454371
- rut (rutabaga): (adult stage, protein expression) PMID:1382471; (adult stage, immunohistochemistry) PMID:10454371
- drk (downstream of receptor kinase): (adult stage, immunohistochemistry) PMID:19244537; (adult stage, immunohistochemistry) PMID:10454371
- neur (neuralized): (adult stage, in situ reporter) PMID:20702697
- rsh (radish): (adult stage, immunohistochemistry) PMID:17088531
- lilli (lilliputian): (adult stage, in situ reporter) PMID:10784450
- Drl-2 (Derailed 2): (pharate adult stage P8, immunohistochemistry) PMID:25981040
- TER94 (Transitional endoplasmic reticulum 94): (adult stage, immunohistochemistry) PMID:9639875
- Tab2 (TAK1-associated binding protein 2): (pupal stage P7, in situ reporter) PMID:10454375; (larval stage, in situ reporter) PMID:27747422; 4 more
- mnb (minibrain): (adult stage, immunohistochemistry) PMID:7857639
- ChAT (Choline acetyltransferase): (adult stage, in situ reporter) PMID:18205208
- Fas2 (Fasciclin 2): (pharate adult stage P15, immunohistochemistry) PMID:12818174; (pharate adult stage P8, immunohistochemistry) PMID:12818174; 17 more
- mir-let7 (let-7): (adult stage, in situ reporter) PMID:23160410
- Nmdar1 (NMDA receptor 1): (day 10 of adulthood, immunohistochemistry) PMID:20370889; (adult stage A1, immunohistochemistry) PMID:20370889

Further genes annotated to more specific terms (2):
DAT, ple
